# 'de novo' CTP biosynthetic process

Organism: Dictyostelium discoideum
Source: Gene Ontology annotations
Aspect: biological process
Evidence codes: IEA electronic annotation

The chemical reactions and pathways resulting in the formation of cytidine 5'-triphosphate (CTP) from simpler components.

Genes annotated directly (1):
- ctps (CTP synthase): involved in, IEA

Identifier: GO:0044210
Synonyms: 'de novo' cytidine 5'-triphosphate biosynthetic process
Parent terms: is a CTP biosynthetic process
